Organism: Pseudomonas aeruginosa PAO1
Source: Gene Ontology annotations
Aspect: biological process
Evidence codes: IEA electronic annotation

Genes annotated directly (1):
- rmlB (dTDP-D-glucose 4,6-dehydratase): involved in, IEA

Further genes annotated to more specific terms (24):
rmlA, algA, PA0006, kdsB, wbpE, glmM, pslB, rfaD, wbpB, rmlD, gmd, algC, rmlC, wbpD, PA4069, murA, PA2022, PA3559, glmS, glmU, wbpW, galU, rmd, rfaE

GO term: nucleotide-sugar metabolic process
The cellular chemical reactions and pathways involving nucleotide-sugars, any nucleotide-carbohydrate in which the distal phosphoric residue of a nucleoside 5'-diphosphate is in glycosidic linkage with a monosaccharide or monosaccharide derivative.
Identifier: GO:0009225
Synonyms: nucleotide-sugar metabolism
Parent terms: is a nucleoside phosphate metabolic process; is a carbohydrate derivative metabolic process
Child terms with annotated genes: UDP-alpha-D-glucose metabolic process (1); UDP-N-acetylglucosamine metabolic process (3); nucleotide-sugar biosynthetic process (24); UDP-N-acetylgalactosamine metabolic process (1); GDP-mannose metabolic process (5); GDP-L-fucose metabolic process (1); UDP-glucuronate metabolic process (5)
